Organism: Homo sapiens
Source: miEAA, Cellular miRNAome Highly expressed mature

microRNAs (11):
- hsa-miR-22-3p
- hsa-miR-10a-5p
- hsa-miR-26a-5p
- hsa-miR-92a-3p
- hsa-let-7a-5p
- hsa-miR-143-3p
- hsa-miR-100-5p
- hsa-let-7f-5p
- hsa-miR-127-3p
- hsa-miR-27a-3p
- hsa-miR-21-5p

microRNA set: Highly expressed in Mesenchymal stem cell derived umbilical cord
